positive regulation of ligase activity
Rattus norvegicus, Gene Ontology annotations

Any process that activates or increases the frequency, rate or extent of ligase activity, the catalysis of the ligation of two substances with concomitant breaking of a diphosphate linkage, usually in a nucleoside triphosphate.

Identifier: GO:0051351
Synonyms: ligase activator; up regulation of ligase activity; up-regulation of ligase activity; upregulation of ligase activity
Parent terms: is a positive regulation of catalytic activity
Child terms with annotated genes: positive regulation of proton-transporting ATP synthase activity, rotational mechanism (1)
Aspect: biological process
Evidence codes: ISS sequence or structural similarity

Genes annotated directly (1):
- Mid1ip1 (MID1 interacting protein 1): involved in, ISS

Further genes annotated to more specific terms (1):
Atpsckmt
